MP_ABNORMAL_URINE_UREA_NITROGEN_LEVEL
Mus musculus, MSigDB 2026.2.Mm, Mammalian Phenotype Ontology

any change in the amount of nitrogen in the form of urea in the urine

Exact source: MP:0011465

Members (13):
- Sctr (secretin receptor)
- Slc14a1 (solute carrier family 14 (urea transporter), member 1)
- Jak1 (Janus kinase 1)
- Slc25a23 (solute carrier family 25 (mitochondrial carrier; phosphate carrier), member 23)
- Slc14a2 (solute carrier family 14 (urea transporter), member 2)
- Umod (uromodulin)
- Slc12a1 (solute carrier family 12, member 1)
- Slc38a3 (solute carrier family 38, member 3)
- Slc5a2 (solute carrier family 5 (sodium/glucose cotransporter), member 2)
- Stub1 (STIP1 homology and U-Box containing protein 1)
- Akr1b1 (aldo-keto reductase family 1 member B)
- Cltrn (collectrin, amino acid transport regulator)
- Adcy6 (adenylate cyclase 6)
